Set: Spinal Muscular Atrophy, Infantile_CNS - Spinal Cord (MMHCC)_GSE3075
Species: Homo sapiens
Database: Harmonizome dataset GEO Signatures of Differentially Expressed Genes for Diseases
Study: GSE3075
Link: http://www.ncbi.nlm.nih.gov/geo/query/acc.cgi?acc=GSE3075
Set type: disease perturbation
Association: gene-disease associations by differential expression of gene following disease perturbation
Measurement: gene expression by microarray

Increased expression (300):
CTDNEP1, MTFP1, RBMS1, PPP3CB, C12orf43, USP11, SOX2, TRO, CCT6A, MRPL22, RIMS2, WBP11, PSMA7, BRD7, SPOCK1, TBC1D24, PSMC2, B9D2, GPT2, RPS20, HDAC11, NAP1L1, TMEM132A, TNFAIP1, EXOSC7,
NOAZFP, SRSF9, ITPR2, PRPF38B, TMEM100, ABCD3, YTHDF2, POLE4, NHP2, WDR6, UGP2, TPP2, ZNF326, RIPOR2, SLC7A3, RND3, RNF14, PKIA, DLG3, GUCY1B1, ADGRG1, SCAMP2, RRP12, TTC13, NPY,
STMN2, PTPRE, TXNDC9, MRPS6, ATP6V0D1, RFC3, PLCL2, GBF1, PNOC, PHTF2, STX1A, NHERF1, RPLP2, KLHL5, HSD17B4, COPZ1, EBF3, UBL3, DBP, PDCD4, FH, GSTO1, YWHAZ, DHRS3, SSRP1,
PHPT1, MAD2L2, PSMD6, SCN2A, MTMR9, VMA12, STT3B, UBE2K, LINGO1, TDG, UBE2N, UCHL3, RPS8, EPRS1, AGK, SLC1A4, CBLN1, NDUFA8, DNAJC7, SFXN1, TPMT, CAT, DZIP1, ATRAID, VPS72,
CLBA1, COX18, ILK, CACNA2D3, PSME3IP1, CSAD, EFNA3, TIMP4, QRSL1, TEX11, CEMIP2, EMC2, DIPK1B, DNAJA1, GARS1, MTX2, ELOVL4, WDR82, EIF3G, PCBP4, KCNMB4, PRR3, RPS5, RELL1, NRP1,
TIPRL, HCFC1R1, SLC7A4, CBR4, NBN, POLR2M, FCGRT, RASSF5, VPS4A, LPCAT1, SYT9, RARS2, ATP2C1, C1QTNF4, SYNCRIP, FXYD7, HNRNPD, STX7, CHAC1, KCTD12, NOCT, CDK5R1, TSN, EIF3D, DTYMK,
TNFAIP8, ABHD10, TCEA1, EIF1AX, NUP58, LRRTM1, GYG1, TAGLN2, TCF12, LSP1, CARMIL1, MMD, RAC3, TUSC3, SIDT2, IGF1, ZNRD2, PLPP3, RNF38, PSIP1, TTC28, TP63, B3GNT1, HAP1, RPL10A,
ERGIC3, LOC728392, EEF1E1, APCDD1, ARRB2, TRPC3, THEM4, SARNP, MATK, WSB2, ERGIC2, DERL1, ARHGEF7, RPL6, LDB2, MMAB, CHURC1, GTF3C2, CASP8AP2, RAB12, CASD1, DDA1, VPS26B, FABP3, KCND2,
KMT5B, DDX54, RPP21, SPRED1, ATAD3A, MCTS1, RGS17, PPP6C, SLC7A6, ZNF521, MAP2K4, CENPT, MYL9, NUDT19, AK2, KCTD5, DOC2A, SEC13, UNC119, KDM1A, AKT1, SLC8A3, ELP3, SEC61A2, TMED2,
SRSF7, MCM4, MAPRE1, SYN2, CSE1L, PTPRM, USP1, CTSV, LBX1, FTL, SMARCD1, RFNG, RPLP0, SMS, SNX2, PDZD11, PRMT1, GDPD1, TSR1, SYT17, HMGB2, SAFB, CALML4, C9orf72, SUPV3L1,
TOMM70, MPP3, METTL21A, LARP4B, POU6F1, ABCG2, TMEM126A, ELAVL1, PAK3, TTLL1, FSCN1, NOP56, RBM3, MKRN3, YTHDF1, NRP2, BEX1, SEC23A, NFIB, SNRPD3, BPNT2, DEAF1, MAL2, RNASET2, RTRAF,
PEX5, HIGD2A, BYSL, STK40, CDO1, CINP, PIH1D1, CCL2, PLCB2, TKT, TMEM163, UBE2F, RFLNB, DLAT, PSMA6, ACTR3, HNRNPA2B1, EI24, STX12, ARHGDIG, ENC1, RGS2, SREBF2, GPSM1, MSX1

Decreased expression (300):
MIEN1, PRELP, WHR1, AUH, GPCPD1, SLC6A8, GATAD2A, PACS2, GABARAP, CDC37L1, PSMB7, SMC6, ISCA1, TXLNG, PLEKHB1, FEZ1, UBE2L3, TAGLN3, PIAS1, LRPAP1, HSCB, TPPP3, TMA7, PAK1, CCDC12,
ARHGEF10, FNDC4, CHODL, PRPF31, VAMP3, DPP8, DESI1, RTL8C, LTBP2, ARL6IP1, KRTCAP3, MAG, ATP2A2, GPR155, LANCL1, CLN8, SEBOX, GTPBP2, FKBP2, APOD, EFCAB7, B4GALT3, PLAAT3, BLOC1S5, AP1S1,
RBPMS2, ITFG1, LDHB, ENPP2, ENTPD5, LRRN1, VTI1B, SASS6, RFK, DGAT2, SPRYD7, TRIM13, CBY2, COMMD9, LRP1B, TMBIM6, ANKRD40, RCL1, SLAIN1, AIMP1, RNF34, MAPK10, ASAH1, OGDH, TPI1,
GRK6, RHBDD3, EMC10, IQCC, MGAT1, IGHMBP2, PHLPP1, RNF141, AP2A1, RAB43, POLDIP2, PIP4K2A, PLPBP, EIF4B, KIF17, RAPGEF3, NTSR2, INTS7, SESN3, SCN1B, STX18, APLN, SYF2, PIM2, CTSZ,
FA2H, FBXL20, RAB4B, FBXO33, GALT, OAZ1, ANKRD46, RTN4, PLOD1, TPD52, CRK, PFKM, MDH1, ANKH, FLT1, H3C8, UBLCP1, TM2D2, CSF1R, EIF5, STIMATE-MUSTN1, GNAS, EPDR1, NFIX, HMGN1,
EFNB3, LEPROTL1, ST8SIA2, ZNF296, SMARCAL1, UCHL1, TESK2, CMAS, GPI, TRMT112, LDLRAP1, TRAP1, NONO, CAP2, SEPTIN4, NARF, ZBTB2, CYP46A1, LITAF, KCNE5, PPIA, ABCC5, MCEE, C21orf91, SPR,
RAMAC, SH3GL2, DYNLRB1, ADA, SIGLEC8, ITGB4, ALPK3, ATG16L1, CA2, USP25, DDRGK1, CCDC134, JTB, STARD10, MRPL46, FBLN1, DUSP1, TTI1, TEX264, ENPP5, HOXB5, TPRN, SDCBP, PEG10, BCAT1,
CCDC191, FGFR2, AR, BCAP31, PPID, THY1, LYPLA2, GABARAPL2, COXFA4, SNW1, PCSK6, CES4A, ASCC1, VDAC2, GAB1, OXT, DEGS1, ST6GAL1, ALDOA, ABHD12, MACROD1, SYT3, ACO2, TULP4, SPRYD3,
PTX3, FXYD4, RANBP3, PIGY, KANK3, ABHD4, NFAT5, PDE6D, ZFP64, CSF2RB, RPL3, KL, IFT80, RETREG3, CRNKL1, EEF1G, CDC50A, IGF2BP1, ACOT13, TXNDC16, EVX2, AK1, CCNG2, JUN, SPARCL1,
CEND1, DMP1, PCARE, MYO1G, EEF2, HDGF, MIXL1, RNF130, AK3, MICU1, POLR2A, DLG1, VSIR, TOR1AIP1, GNB5, RGS8, HSPB8, DPCD, MSRA, RASL11B, RPL26, OLIG1, ZFP57, SLC22A25, GABARAPL1,
HSPH1, PRNP, EDEM2, GLIS2, CARD10, GPR37, OGFOD2, TRAPPC2, RETREG1, GSTK1, DFFB, MAPK8IP1, AKR7A2, PLEKHO2, ESF1, DEXI, PRSS22, ANXA5, PIGQ, TSC22D3, MRPL27, GNG11, MBP, AHCY, ANXA2,
PEX13, NMT1, MYO1D, NHERF2, HPS3, FAM120B, PKLR, KHK, NFS1, CD81, PPCDC, LRP10, PRKAR1A, ASB6, CTSD, LSM7, PHGDH, STMN4, TFF3, TYROBP, CLDN14, NSF, PLIN3, MTREX, PEA15
